Organism: Homo sapiens
Source: Harmonizome dataset TargetScan Predicted Nonconserved microRNA Targets
Set type: microRNA
Association: target gene-microRNA associations predicted using nonconserved miRNA seed sequences
Measurement: association by computational motif search

Genes (657):
TMEM170A, TTC33, C8orf34, PLGRKT, CYYR1, PPP1R12B, TEX30, TPRG1, MLF1, SAYSD1, MBIP, ZNF518A, PIERCE2, FEZ2, ABCA8, SNRPA1, TERT, SMC6, ASIC2, ERICH1, PEX5, PTPRQ, DSC2, PPAT, SGCG,
SNAI2, TMCO1, KIF1B, CYP3A4, CXCL1, C5orf34, RIDA, PDIA6, ADAM9, MAP2K1, DSN1, STARD4, MGAT2, ASIC5, TTN, CRHR2, ECI2, ZBED10P, POMP, SAV1, MCM9, UPF1, SULF2, CIBAR2, WDR33,
ZNF100, GPAM, CREB3L4, GINS1, ZMYND11, CYP4V2, SLC28A2, PLEKHM1, NUCLEOLIN, TMEM43, NMI, ODC1, GATM, MAGEB16, IL20, FAM151B, PRKD1, SPAG6, AGBL3, S100A4, SEC24D, FAM13C, GJC1, PDLIM5, LRPAP1,
TMEM33, ADAM30, FGF9, FANCB, QNG1, UPRT, PNPT1, PDCL3, KRCC1, CASP8AP2, GASK1B, HHAT, CKAP4, EPOP, ZNF708, TADA3, SPOCK3, KLF2, FANCD2, WDPCP, GPR183, RHEB, ANKRA2, ISCU, SLCO5A1,
ZNF519, ANKRD1, RAD17, OSMR, UBA5, SP4, HAND2, PPM1N, B3GNT5, RPL22, ERCC6L2, MMRN1, CAPRIN1, PRR11, CFLAR, RNF20, RADX, SH3KBP1, AMPD3, LRRC17, SLC2A13, ZNF25, LMCD1, DLL3, LSM1,
C18orf63, EFCAB5, HMGCR, HEATR6, SLC26A7, SLC26A4, POLI, CAND1, SFXN1, ZNF181, PATJ, VAPA, MRPL50, NUP43, TDRD7, GLRA4, ARMCX3, RPGR, SLC51A, HES7, MRPS26, SPTB, NFXL1, RCC1, NCBP1,
SERTAD4, PCLO, PIP5K1B, PELI1, LRRN1, ALDH5A1, KLK2, JADE2, FIBIN, VASP, ST6GAL2, TMEM135, ANAPC7, RICTOR, KCTD18, HERC4, FAM217B, SLC7A10, IFNA8, VSIG1, SELENOF, MAGEB1, YWHAB, GLOD4, FGFBP1,
ZMYM6, ZPR1, CFHR2, THBS3, PLEKHB2, ERCC6L, SUPT3H, CROT, FGFR2, CRCP, TM9SF1, CAP2, STK38, DNAJB9, GSTA1, ZBTB33, TTK, SZT2, MIOS, CMPK1, FGB, NSMCE3, SYNPO2, AKAP11, MKI67,
ZNF546, GNG11, DEPDC4, TCHH, CLEC4C, CLIC6, SLAIN2, TMEM132C, CRY1, BRWD3, RTBDN, RABGGTB, SYCP2L, PLEKHG7, ETAA1, HPSE, TMEM184C, C9orf40, RAP1A, PRRG1, GCSH, CCDC8, MANSC4, TARDBP, APRG1,
LYVE1, COMMD8, ERI1, KCNJ8, NUP62CL, HIGD1B, RRP1B, L3MBTL1, MYO5B, OR2C3, MYO15A, LGMN, MYOZ2, RHCE, ZNF585B, SGCD, S100A2, SULT1C4, GRK5, MYO6, PCBP1, GOLGA7, MBOAT4, SCFD2, SPICE1,
RAB14, COL21A1, ZC3H14, SPO11, KLHL7, STK26, TOPBP1, PDHX, CD200R1, MSTN, SRI, SLITRK3, NRP2, FUT8, TANC1, ERBB4, DCLRE1B, ATF7IP, PRRC1, CFL2, SP3, NIN, IVNS1ABP, NABP1, ELF2,
CNTNAP4, NRAS, COXFA4, KIAA0319, PCDH7, EID3, HSDL2, LCORL, ARHGAP32, IDO1, TEX12, COX15, CBLN1, IKZF5, SMARCA2, CHUK, MTMR1, PLEKHA3, TRAF3, MSR1, NPY1R, FOXM1, NLRP3, LIN28A, UTP25,
LMNB1, WARS2, ACSM2A, NIFK, C12orf60, KCNA4, SAMSN1, PLA2R1, SYNE1, ADGRA3, NCKAP1, DNAJB2, CHMP2B, SHOC2, RHOJ, LTA4H, APOF, PAG1, CLEC7A, COPS3, LY75, ACBD7, NSD3, GPD2, UBA6,
PWWP2A, KHSRP, KIAA1549L, CAAP1, DNAJC25-GNG10, XAGE1B, LAMP2, TLX3, TM4SF20, GNG10, TKTL2, TNFRSF9, EML5, OLR1, MESD, RWDD2B, ZNF792, VIL1, CA8, TIGIT, SCN9A, CTNNA3, PIP4P2, UTS2B, SLC5A7,
SOX5, CDK1, EIF1B, ZG16, SPTY2D1, RNF14, GSTA3, LMOD3, MCM8, TMEM41B, CES2, DNAAF2, STK35, GALC, RRP15, USP3, GNPNAT1, MRPL3, SKA3, ACTRT1, CSN1S1, MANEAL, TMX1, VEGFD, SH3PXD2A,
BMPER, LRP2BP, B9D1, ARFGAP3, ACSS3, SFRP2, GSTA2, DENND1A, ZNF800, SMIM17, CLRN1, RBM44, ITGAV, RRN3, IL22RA2, GPBP1, RPGRIP1L, YTHDF3, RBMXL2, EIF5A2, SYNJ1, PDE7A, TRIP13, BUD13, CDC5L,
CISD1, DEGS1, RIT2, RNF212, INPP5F, PHF14, SPTSSB, ZNF264, CCNA2, RFC3, ETV1, AMER2, CXCL13, RNF4, C5orf47, NET1, KRTAP13-2, HNMT, MISO1, BCLAF1, TMEM222, RHOB, HMGB2, NUAK2, STAM2,
MPHOSPH8, THOC7, FIGNL1, PURA, KLHL28, SINHCAF, UVRAG, KLHL6, PCDHB4, C8orf44-SGK3, DOCK2, DST, PTPRC, SMCO3, ACP3, XPO4, FAR1, NCK1, UBTF, ACSM2B, SIX4, CDS1, AARD, MLLT10, PTGS2,
NIPA1, RBM48, RBFOX1, TRIM26, RTN1, CSNK1G3, SULF1, ZNF45, STON1, EEF1E1, SGK3, MARCKS, HS2ST1, SCAF11, TRIM23, ATXN10, PPP4R3A, CT55, FOXO1, KBTBD7, ETFBKMT, TCF21, ADAR, LIPG, TSPAN18,
MRAP2, TDP1, CNNM1, TNFAIP6, AHR, SLC25A21, STAP1, EID1, NUBPL, PCDH10, CNOT11, MATCAP2, FABP7, PHF20, ZNF17, ZNF43, FAABTP, KHDC4, FGF5, TBL1XR1, TSSK1B, SLIT3, BBS9, VGLL3, UROD,
PABPC4L, ZNF615, SEPTIN14, ZNF12, LOC100507462, MIPOL1, FLNA, IL5RA, EPHA4, LEMD3, NKG7, SLITRK6, RNF138, UBP1, GCFC2, TRAM1L1, HEPACAM2, GLYAT, STC1, DPH6, RNF114, BICRAL, ZBED4, WDR11, HOXA10,
CCP110, ROCK1, NLGN4X, LRRC1, PABIR2, ZNF22, PALLD, KCNQ5, GLI3, COL6A1, FGFBP2, ATAD2B, WDR36, ZMAT1, LMBRD2, NAPB, TTLL6, GNPTAB, CBLB, DYNC1LI1, SGPP1, RELL1, PTGR3, FAM153B, ZNF711,
PIGN, PIGK, TPBG, TNNI1, RBCK1, ZFP28, DACH2, DSC3, AKR1B1, DHRSX, CHRD, PKD1L1, HELZ, ST8SIA4, PTPRF, MPP7, RAB12, TLCD5, PDLIM3, FAM91A1, MFF, AIMP1, ATG14, PRKAR2B, IYD,
TM2D3, DUSP21, SPIN4, VPS36, ANKS1B, EIF1AY, PDS5B, MTX3, SEM1, ARHGAP44, LHX9, HSPB8, FMN1, ARPIN, ZNF184, MID1, SNX3, RAB33B, TADA1, CEP55, SIAH3, PPIL4, APAF1, HPRT1, TLR4,
MTFR1, BPNT2, SIAH2, SOCS7, RMND5A, PCDH18, RFK, PCDHA8, SCN4B, PCDHA5, COL12A1, PCDHA13, PCDHA6, PCDHA4, PCDHA7, PCDHA9, C2orf78, HOXB9, SLC18A1, CALHM6, EIF4E, PAK4, PGBD1, ASCL4, EPB41L5,
PCDHA11, BUB3, PCDHAC2, PCDHAC1, ACSL4, VEPH1, PRDM16, MICOS10, SPIDR, COL4A6, HACE1, LDLR, NUP160, CHRNG, RNF103, PLEK2, STIM2, CREG1, PGK1, PCDHA1, PCDHA3, CTTNBP2, SNPH, WDR76, PCDHA12,
PCDHA2, RANBP9, NAMPT, PCDHA10, KCNC2, SEMA3D, SLC4A8

Set: hsa-miR-1323
microRNA 1323. microRNAs (miRNAs) are short (20-24 nt) non-coding RNAs that are involved in post-transcriptional regulation of gene expression in multicellular organisms by affecting both the stability and translation of mRNAs. miRNAs are transcribed by RNA polymerase II as part of capped and polyadenylated primary transcripts (pri-miRNAs) that can be either protein-coding or non-coding. The primary transcript is cleaved by the Drosha ribonuclease III enzyme to produce an approximately 70-nt stem-loop precursor miRNA (pre-miRNA), which is further cleaved by the cytoplasmic Dicer ribonuclease to generate the mature miRNA and antisense miRNA star (miRNA*) products. The mature miRNA is incorporated into a RNA-induced silencing complex (RISC), which recognizes target mRNAs through imperfect base pairing with the miRNA and most commonly results in translational inhibition or destabilization of the target mRNA. The RefSeq represents the predicted microRNA stem-loop. [provided by RefSeq, Sep 2009] (NCBI Entrez Gene Database, 100302255)
Link: http://www.targetscan.org/cgi-bin/targetscan/vert_70/targetscan.cgi?mirg=hsa-miR-1323
